Organism: Mus musculus
Source: Alliance of Genome Resources disease annotations
Evidence codes: IEA electronic annotation; TAS traceable author statement

Associated genes (1):
- Ezh2 (enhancer of zeste 2 polycomb repressive complex 2 subunit): implicated, TAS (Ezh2<em1Jbn>) PMID:29244146; TAS (Ezh2<em1Jiaf>) PMID:38015625 | implicated via orthology, IEA based on EZH2 (Hsa)

Disease: Weaver syndrome
A syndrome that is characterized by prenatal and postnatal overgrowth, accelerated osseous maturation, characteristic craniofacial appearance, and developmental delay and has material basis in heterozygous mutation in the EZH2 gene on chromosome 7q36.
Identifier: DOID:14731
Synonyms: camptodactyly-overgrowth-unusual facies syndrome; EZH2-RELATED DISORDER; Weaver-like syndrome; Weaver-Smith syndrome; Weaver-Williams syndrome; WSS
Parent terms: is a congenital hypothyroidism; is a autosomal dominant disease; is a Congenital Hand Deformities; is a Multiple Abnormalities; is a Craniofacial Abnormalities
